Compound: CHEMBL263587
Species: Homo sapiens
Database: DSigDB
Evidence: Therapeutic Target Database

Inhibitor (5):
- SSTR1 (somatostatin receptor 1)
- SSTR2 (somatostatin receptor 2)
- SSTR3 (somatostatin receptor 3)
- SSTR4 (somatostatin receptor 4)
- SSTR5 (somatostatin receptor 5)
